GO term: orotate phosphoribosyltransferase activity
Species: Gallus gallus
Database: Gene Ontology annotations
Description: Catalysis of the reaction: orotidine 5'-phosphate + diphosphate = orotate + 5-phospho-alpha-D-ribose 1-diphosphate.
Identifier: GO:0004588
Parent terms: is a pentosyltransferase activity
Aspect: molecular function
Evidence codes: IBA biological aspect of ancestor; IEA electronic annotation

Genes annotated directly (1):
- UMPS (uridine monophosphate synthetase): enables, IEA; IBA
